Amnesia
Homo sapiens, Enrichr library DisGeNET

Set type: genes associated with a disease
Resource: https://www.disgenet.org

Genes (57):
IL2, CTSB, TRH, NLGN1, MMEL1, GRP, TAC1, BDNF, LNPEP, POMC, TARDBP, PREP, MTOR, STAT3, HTR7, CRTC1, PSEN1, GRIN2B, AVP, HSP90AA1, SIGMAR1, APOE, ALDH2, GATA3, CREB1,
CSF2, BCHE, CX3CR1, CD244, GJA1, IL6, PDYN, NQO2, NGF, NRXN2, FUS, EGFR, CD38, PSEN2, GNAI3, PTGER1, HRH3, SOD1, ABAT, TIPARP, FASTKD2, DRD3, PTPN5, RBBP4, IL1A,
PARP1, APP, TNFRSF13B, MTHFR, MAPT, HSF1, GNAI1
